Organism: Homo sapiens
Source: miEAA, NPInter precursor

microRNAs (1):
- hsa-mir-1260b

microRNA set: CLCN2
